# U1 snRNA 3'-end processing

Organism: Macaca mulatta
Source: Gene Ontology annotations
Aspect: biological process
Evidence codes: IBA biological aspect of ancestor

Any process involved in forming the mature 3' end of a U1 snRNA molecule.

Genes annotated directly (3):
- EXOSC7 (exosome component 7): involved in, IBA
- EXOSC8 (exosome component 8): involved in, IBA
- EXOSC9 (exosome component 9): involved in, IBA

Identifier: GO:0034473
Synonyms: U1 snRNA 3' end processing
Parent terms: is a snRNA 3'-end processing
